Set: Chlorhexidine diacetate BOSS
Species: Homo sapiens
Database: Enrichr library DSigDB
Set type: genes related to a drug: targets, kinase assay hits, perturbation signatures and literature links
Resource: http://tanlab.ucdenver.edu/DSigDB/DSigDBv1.0/

Genes (23):
CFB, ESR1, IGLL3P, ATP8A2, CYLD, RXRA, FN1, ZRSR2, NFE2L2, ETFB, SLC9A6, MMP8, CHDH, AR, SALL1, VEGFA, MMP2, TRAPPC9, CYP19A1, ACKR5, ARC, VDR, MMP24
